iModulon: Unchar-8 iModulon
Species: Pseudomonas putida KT2440
Database: iModulonDB, dataset precise321
Function: potentially iron metabolism
Category: Uncharacterized
Method: independent component analysis of an RNA expression compendium
Expression variance explained: 0.37%

Member genes:
- PP_5600: conserved protein of unknown function
- PP_3330: putative Outer membrane ferric siderophore receptor [Cell wall/membrane/envelope biogenesis]
- PP_3331: conserved membrane protein of unknown function [Function unknown]
- PP_3332: putative cytochrome c-type protein [Energy production and conversion]
- PP_3333: conserved protein of unknown function [Function unknown]
- PP_3335: conserved protein of unknown function
- PP_3336: conserved protein of unknown function
- PP_3337: conserved membrane protein of unknown function [Function unknown]
- PP_4835: conserved exported protein of unknown function [Function unknown]
- PP_4836: conserved exported protein of unknown function [Function unknown]
- PP_4837: conserved protein of unknown function [Function unknown]
- oprC (PP_4838): Outer membrane copper receptor OprC [Cell wall/membrane/envelope biogenesis]
- PP_4839: putative iron-regulated membrane protein [Function unknown]
- cycA (PP_4840): D-alanine, beta-alanine, D-serine, glycine permease [Amino acid transport and metabolism]
